microRNA set: PLEKHA2
Species: Homo sapiens
Database: miEAA, NPInter mature

microRNAs (15):
- hsa-miR-1208
- hsa-miR-1272
- hsa-miR-141-3p
- hsa-miR-186-3p
- hsa-miR-200a-3p
- hsa-miR-224-5p
- hsa-miR-30b-3p
- hsa-miR-3163
- hsa-miR-3171
- hsa-miR-342-3p
- hsa-miR-374b-3p
- hsa-miR-4256
- hsa-miR-489-3p
- hsa-miR-875-3p
- hsa-miR-944
